# negative regulation of bone trabecula formation

Organism: Mus musculus
Source: Gene Ontology annotations
Aspect: biological process
Evidence codes: IEA electronic annotation; IMP mutant phenotype; ISO sequence orthology

Any process that stops, prevents or reduces the frequency, rate or extent of bone trabecula formation.

Genes annotated directly (4):
- Chad (chondroadherin): acts upstream of or within, IMP PMID:23755099
- Cyp27b1 (cytochrome P450, family 27, subfamily b, polypeptide 1): involved in, ISO
- Grem1 (gremlin 1, DAN family BMP antagonist): involved in, IEA; ISO
- Vdr (vitamin D (1,25-dihydroxyvitamin D3) receptor): involved in, ISO

Identifier: GO:1900155
Synonyms: down regulation of bone trabecula formation; down regulation of bone trabeculation; down regulation of skeletal trabecula formation; down regulation of skeletal trabeculation; down-regulation of bone trabecula formation; down-regulation of bone trabeculation
Parent terms: is a negative regulation of developmental process; is a regulation of bone trabecula formation
Regulates: negatively regulates bone trabecula formation
